GOMF_LNCRNA_BINDING
Homo sapiens, MSigDB 2026.2.Hs, GO molecular function

lncRNA binding

Exact source: GO:0106222

Members (40):
ATP2A2, BRD3, CSDE1, CTBP1, DDX17, DHX36, DNMT1, DNMT3A, EEF2, ELAVL1, EZH2, HADHB, HNRNPU, KDM1A, KLF4, MIR135A1, MIR185, MIR195, MIR223, MIR29A, MIR29B1, MIR361, MIR384, MIR608, MIR665,
NONO, PCBP2, PDIA3, POU1F1, PPARGC1A, PPME1, RAD21, RBM33, SIRT6, SMARCA4, STAT3, SUGT1, SUZ12, WDR82, YY1
